Gene list: PMC7945594-fimmu-12-624117.nxml--Up-regulated Genes
Species: Homo sapiens
Database: Enrichr library Rummagene signatures
Study: PMC7945594
Set type: gene sets mined from supplementary tables of open-access papers
Resource: https://rummagene.com/

Labelled up (35):
KCNE3, MICA, PARP9, SLC28A3, CASP1, FCER1G, PROS1, MICB, MLKL, SRP72, MR1, HHIP, GMDS, CRELD2, PROK2, SNX10, PSMB8, TNFRSF10D, TLR8, TNFRSF10A, DGKA, LPIN1, RCN1, TNFRSF10C, HPS5,
RNGTT, MCM5, PPA1, KPNB1, TNIK, TNFRSF10B, CDC42SE2, SERPINA3, IFNGR1, POLD3
